# bronchiole epithelium

Organism: Mus musculus
Source: Alliance of Genome Resources curated wild-type expression
Aspect: anatomical structure

Genes expressed here (140):
- Mycn (Mycn proto-oncogene, bHLH transcription factor): (TS23, immunohistochemistry) PMID:24397388; (TS24, RNA in situ) PMID:2031852; 1 more
- Itga6 (integrin alpha 6): (TS27, immunohistochemistry) PMID:8937744
- Adamts5 (ADAM metallopeptidase with thrombospondin type 1 motif 5): (TS28, knock-in reporter)
- Lmo4 (LIM domain only 4): (TS28, immunohistochemistry) PMID:15805422; (TS28, knock-in reporter) PMID:15805422
- Lats2 (large tumor suppressor 2): (TS28, knock-in reporter)
- Tgfb1 (transforming growth factor, beta 1): (TS26, immunohistochemistry) PMID:2209468
- Dlk1 (delta like non-canonical Notch ligand 1): (TS24, RNA in situ) PMID:30888503; (TS24, immunohistochemistry) PMID:30888503
- Jag1 (jagged 1): (TS26, RNA in situ) PMID:31631837; (TS23, RNA in situ) PMID:31631837
- Ppm1g (protein phosphatase 1G (formerly 2C), magnesium-dependent, gamma isoform): (TS28, knock-in reporter)
- Pde2a (phosphodiesterase 2A, cGMP-stimulated): (TS28, immunohistochemistry) PMID:19506089
- Foxj1 (forkhead box J1): (TS26, immunohistochemistry) PMID:10479457; (TS23, immunohistochemistry) PMID:31631837
- Calca (calcitonin/calcitonin-related polypeptide, alpha): (TS28, immunohistochemistry) PMID:30768367
- Dpysl2 (dihydropyrimidinase-like 2): (TS26, immunohistochemistry) PMID:11025205
- Ndrg2 (N-myc downstream regulated gene 2): (TS25, immunohistochemistry) PMID:16520977; (TS23, immunohistochemistry) PMID:16520977; 1 more
- Dspp (dentin sialophosphoprotein): (TS24, immunohistochemistry) PMID:16937369
- Polk (polymerase (DNA directed), kappa): (TS28, immunohistochemistry) PMID:12509270
- Mir221 (microRNA 221): (TS25, RNA in situ) PMID:23409087; (TS26, RNA in situ) PMID:23409087; 1 more
- Brk1 (BRICK1, SCAR/WAVE actin-nucleating complex subunit): (TS28, knock-in reporter) PMID:20861187
- Rras2 (RAS oncogene related 2): (TS28, knock-in reporter) PMID:22535521
- Pgk1 (phosphoglycerate kinase 1): (TS23, RNA in situ) PMID:18228199
- Tgfbr1 (transforming growth factor, beta receptor I): (TS28, knock-in reporter); (TS22, immunohistochemistry) PMID:9879710
- Uri1 (URI1, prefoldin-like chaperone): (TS23, immunohistochemistry) PMID:9878255
- Sftpa1 (surfactant associated protein A1): (TS25, immunohistochemistry) PMID:8726224; (TS24, immunohistochemistry) PMID:8726224; 1 more
- Clu (clusterin): (TS24, RNA in situ) PMID:8354695; (TS22, RNA in situ) PMID:8354695
- Myot (myotilin): (TS24, RNA in situ) PMID:11335118
- Sftpc (surfactant associated protein C): (TS26, immunohistochemistry) PMID:23028652; (TS23, RNA in situ) PMID:11171334
- Phpt1 (phosphohistidine phosphatase 1): (TS28, immunohistochemistry) PMID:19396692
- Osmr (oncostatin M receptor): (TS27, RNA in situ) PMID:12049776
- Ppm1f (protein phosphatase 1F (PP2C domain containing)): (TS28, knock-in reporter)
- Yap1 (yes-associated protein 1): (TS26, immunohistochemistry) PMID:33195213
- Vcan (versican): (TS22, immunohistochemistry) PMID:19250981
- Nkx2-9 (NK2 homeobox 9): (TS27, knock-in reporter) PMID:17079460
- Stk33 (serine/threonine kinase 33): (TS28, RNA in situ) PMID:16176263
- Nrp2 (neuropilin 2): (TS23, RNA in situ) PMID:11442635; (TS25, RNA in situ) PMID:11442635
- Abcf1 (ATP-binding cassette, sub-family F member 1): (TS28, knock-in reporter) PMID:28542262
- Klf5 (Kruppel-like transcription factor 5): (TS24, RNA in situ) PMID:10767086; (TS25, RNA in situ) PMID:10767086
- Grk5 (G protein-coupled receptor kinase 5): (TS28, knock-in reporter)
- Nhs (NHS actin remodeling regulator): (TS26, immunohistochemistry) PMID:19447104
- Sod1 (superoxide dismutase 1, soluble): (TS24, immunohistochemistry) PMID:18716442
- Icam1 (intercellular adhesion molecule 1): (TS27, immunohistochemistry) PMID:8937744; (TS24, immunohistochemistry) PMID:8937744; 2 more
- Tgfbr2 (transforming growth factor, beta receptor II): (TS22, immunohistochemistry) PMID:9879710
- Atp1a1 (ATPase, Na+/K+ transporting, alpha 1 polypeptide): (TS27, RNA in situ) PMID:7573462
- Foxa1 (forkhead box A1): (TS26, RNA in situ) PMID:17220277
- Irx1 (Iroquois homeobox 1): (TS22, RNA in situ) PMID:16299054
- Pygo2 (pygopus 2): (TS26, immunohistochemistry) PMID:17458864
- Timeless (timeless circadian clock 1): (TS26, immunohistochemistry) PMID:12950082
- Scgb1a1 (secretoglobin, family 1A, member 1): (TS26, immunohistochemistry) PMID:11025205; (TS26, immunohistochemistry) PMID:11724907; 18 more
- Ano9 (anoctamin 9): (TS24, RNA in situ) PMID:18729231
- Gabrp (gamma-aminobutyric acid type A receptor subunit pi): (TS28, knock-in reporter)
- E2f4 (E2F transcription factor 4): (TS26, immunohistochemistry) PMID:17383628
- Sftpb (surfactant associated protein B): (TS28, RNA in situ) PMID:1733280; (TS26, RNA in situ) PMID:12829717; 6 more
- Scgb3a2 (secretoglobin, family 3A, member 2): (TS24, immunohistochemistry) PMID:30768367; (TS26, RNA in situ) PMID:12406855; 6 more
- Chrna5 (cholinergic receptor, nicotinic, alpha polypeptide 5): (TS27, immunohistochemistry) PMID:21143907
- Nt5c3 (5'-nucleotidase, cytosolic III): (TS28, immunohistochemistry) PMID:11180800; (TS24, immunohistochemistry) PMID:11180800
- Scgb3a1 (secretoglobin, family 3A, member 1): (TS26, RNA in situ) PMID:12175512
- Elf5 (E74-like factor 5): (TS25, RNA in situ) PMID:17394208; (TS26, RNA in situ) PMID:17394208
- Grhl2 (grainyhead like transcription factor 2): (TS26, immunohistochemistry) PMID:22955271; (TS28, immunohistochemistry) PMID:22955271
- Sbds (SBDS ribosome maturation factor): (TS28, RNA in situ) PMID:16914746
- Serpinb2 (serine (or cysteine) peptidase inhibitor, clade B, member 2): (TS28, immunohistochemistry) PMID:8902998
- Hif1a (hypoxia inducible factor 1, alpha subunit): (TS22, immunohistochemistry) PMID:15117738
- Smad9 (SMAD family member 9): (TS24, knock-in reporter) PMID:16765933
- Lmbr1l (limb region 1 like): (TS28, knock-in reporter)
- Foxn4 (forkhead box N4): (TS28, immunohistochemistry) PMID:21438071; (TS24, knock-in reporter) PMID:21438071; 1 more
- Hmga2 (high mobility group AT-hook 2): (TS22, RNA in situ) PMID:9824208
- Gsk3b (glycogen synthase kinase 3 beta): (TS28, knock-in reporter)
- Flt1 (FMS-like tyrosine kinase 1): (TS24, immunohistochemistry) PMID:41015105
- Cep164 (centrosomal protein 164): (TS28, knock-in reporter) PMID:31990917
- Prkcz (protein kinase C, zeta): (TS24, RNA in situ) PMID:16931174
- Irx2 (Iroquois homeobox 2): (TS22, RNA in situ) PMID:16299054
- Esrrg (estrogen-related receptor gamma): (TS28, knock-in reporter)
- Gata6 (GATA binding protein 6): (TS24, RNA in situ) PMID:23028652; (TS23, RNA in situ) PMID:11171334; 1 more
- Cav1 (caveolin 1, caveolae protein): (TS24, immunohistochemistry) PMID:9662443
- Nfatc3 (nuclear factor of activated T cells, cytoplasmic, calcineurin dependent 3): (TS28, immunohistochemistry) PMID:15173172; (TS25, immunohistochemistry) PMID:15173172
- Sfta3 (surfactant associated 3): (TS28, knock-in reporter) PMID:28546511
- Gja1 (gap junction protein, alpha 1): (TS24, immunohistochemistry) PMID:7771689; (TS24, RNA in situ) PMID:7771689
- Hsp90b1 (heat shock protein 90, beta (Grp94), member 1): (TS28, immunohistochemistry) PMID:20520781
- Tubb4b (tubulin, beta 4B class IVB): (TS26, immunohistochemistry) PMID:10479457
- Tgfb3 (transforming growth factor, beta 3): (TS22, RNA in situ) PMID:2015789
- Mmp9 (matrix metallopeptidase 9): (TS23, RNA in situ) PMID:8563023
- Hikeshi (heat shock protein nuclear import factor): (TS27, immunohistochemistry) PMID:16157679
- Pdgfa (platelet derived growth factor, alpha): (TS28, knock-in reporter) PMID:25166724
- Mir130a (microRNA 130a): (TS24, RNA in situ) PMID:23409087; (TS25, RNA in situ) PMID:23409087
- Arf6 (ARF GTPase 6): (TS28, RNA in situ) PMID:21069828
- Flcn (folliculin): (TS28, knock-in reporter) PMID:19843504
- Vangl2 (VANGL planar cell polarity 2): (TS24, immunohistochemistry) PMID:16962386
- Ppp3r1 (protein phosphatase 3, regulatory subunit B, alpha isoform (calcineurin B, type I)): (TS28, immunohistochemistry) PMID:15173172
- Hmox1 (heme oxygenase 1): (TS26, immunohistochemistry) PMID:37480265
- Cav2 (caveolin 2): (TS24, immunohistochemistry) PMID:9662443
- Fbxo11 (F-box protein 11): (TS25, immunohistochemistry) PMID:17035249
- Id2 (inhibitor of DNA binding 2): (TS24, RNA in situ) PMID:8922523
- Ncoa4 (nuclear receptor coactivator 4): (TS28, immunohistochemistry) PMID:20354146
- Kdr (kinase insert domain protein receptor): (TS22, immunohistochemistry) PMID:36810619
- Sema3a (sema domain, immunoglobulin domain (Ig), short basic domain, secreted, (semaphorin) 3A): (TS26, immunohistochemistry) PMID:11025205; (TS23, RNA in situ) PMID:11442635
- Kcnj13 (potassium inwardly-rectifying channel, subfamily J, member 13): (TS27, immunohistochemistry) PMID:26402555; (TS28, knock-in reporter) PMID:26402555; 1 more
- Foxp2 (forkhead box P2): (TS24, immunohistochemistry) PMID:20553735; (TS23, immunohistochemistry) PMID:20553735; 3 more
- Bpifa1 (BPI fold containing family A, member 1): (TS28, RNA in situ) PMID:11396972
- Mapkapk2 (MAP kinase-activated protein kinase 2): (TS28, knock-in reporter)
- Wnt7b (WNT family member 7B): (TS24, RNA in situ) PMID:11914369
- Hspa5 (heat shock protein family A (Hsp70) member 5): (TS28, immunohistochemistry) PMID:20520781
- Vegfa (vascular endothelial growth factor A): (TS26, immunohistochemistry) PMID:11458389; (TS28, immunohistochemistry) PMID:10813585; 2 more
- Gabbr1 (gamma-aminobutyric acid type B receptor subunit 1): (TS28, knock-in reporter)
- Hmga1 (high mobility group AT-hook 1): (TS25, RNA in situ) PMID:8957086
- Smurf1 (SMAD specific E3 ubiquitin protein ligase 1): (TS27, immunohistochemistry) PMID:14711801
- Igf2r (insulin-like growth factor 2 receptor): (TS23, RNA in situ) PMID:9115713
- Shh (sonic hedgehog signaling molecule): (TS25, immunohistochemistry) PMID:11724907; (TS24, immunohistochemistry) PMID:11724907; 2 more
- Tubb4a (tubulin, beta 4A class IVA): (TS26, immunohistochemistry) PMID:10479457
- Cdh1 (cadherin 1): (TS26, immunohistochemistry) PMID:22955271; (TS26, immunohistochemistry) PMID:25912685; 2 more
- Prkci (protein kinase C, iota): (TS24, RNA in situ) PMID:16931174
- Npas1 (neuronal PAS domain protein 1): (TS23, immunohistochemistry) PMID:17110583
- Pecam1 (platelet/endothelial cell adhesion molecule 1): (TS22, immunohistochemistry) PMID:36810619
- F3 (coagulation factor III, tissue factor): (TS28, immunohistochemistry) PMID:16409465
- Nbn (nibrin): (TS22, RNA in situ) PMID:10915761
- Nkx2-1 (NK2 homeobox 1): (TS25, immunohistochemistry) PMID:8813084; (TS24, immunohistochemistry) PMID:18632661; 10 more
- Adgre5 (adhesion G protein-coupled receptor E5): (TS28, knock-in reporter)
- Ace2 (angiotensin converting enzyme 2): (TS26, immunohistochemistry) PMID:17340620; (TS28, immunohistochemistry) PMID:17340620
- Tmprss2 (transmembrane protease, serine 2): (TS28, RNA in situ) PMID:11169526
- Atxn7 (ataxin 7): (TS28, immunohistochemistry) PMID:12039035
- Ccn5 (cellular communication network factor 5): (TS24, immunohistochemistry) PMID:18481203; (TS22, immunohistochemistry) PMID:18481203
- Twsg1 (twisted gastrulation BMP signaling modulator 1): (TS25, RNA in situ) PMID:12665593
- Sox9 (SRY (sex determining region Y)-box 9): (TS22, immunohistochemistry) PMID:32317081; (TS24, RNA in situ) PMID:23028652; 1 more
- Serpina5 (serine (or cysteine) peptidase inhibitor, clade A, member 5): (TS27, RNA in situ) PMID:20229239; (TS27, immunohistochemistry) PMID:20229239; 3 more
- Gtf2ird1 (general transcription factor II I repeat domain-containing 1): (TS27, immunohistochemistry) PMID:12971990; (TS28, immunohistochemistry) PMID:12971990
- Ptpn13 (protein tyrosine phosphatase, non-receptor type 13): (TS26, RNA in situ) PMID:8749712
- Atp8a1 (ATPase phospholipid transporting 8A1): (TS28, knock-in reporter)
- Krit1 (KRIT1, ankyrin repeat containing): (TS24, RNA in situ) PMID:12204286; (TS28, RNA in situ) PMID:12204286; 1 more
- Zmynd10 (zinc finger, MYND domain containing 10): (TS26, RNA in situ) PMID:23891471
- Tgfb2 (transforming growth factor, beta 2): (TS22, RNA in situ) PMID:2015789
- Epas1 (endothelial PAS domain protein 1): (TS28, immunohistochemistry) PMID:15117738
- Hmgn2 (high mobility group nucleosomal binding domain 2): (TS25, RNA in situ) PMID:9727833
- Tff3 (trefoil factor 3, intestinal): (TS22, immunohistochemistry) PMID:28485250; (TS24, immunohistochemistry) PMID:28485250; 3 more
- Psen1 (presenilin 1): (TS25, immunohistochemistry) PMID:21195117; (TS26, immunohistochemistry) PMID:21195117
- Sema3f (sema domain, immunoglobulin domain (Ig), short basic domain, secreted, (semaphorin) 3F): (TS25, RNA in situ) PMID:11442635
- Foxa2 (forkhead box A2): (TS24, immunohistochemistry) PMID:16214823; (TS24, immunohistochemistry) PMID:8813084; 7 more
- Hmox2 (heme oxygenase 2): (TS26, immunohistochemistry) PMID:37480265
- Cebpd (CCAAT/enhancer binding protein delta): (TS24, immunohistochemistry) PMID:18632661
- Celsr2 (cadherin, EGF LAG seven-pass G-type receptor 2): (TS28, knock-in reporter)
- Retnla (resistin like alpha): (TS27, immunohistochemistry) PMID:15117738; (TS28, RNA in situ) PMID:15117738; 1 more
- Bcl2 (B cell leukemia/lymphoma 2): (TS26, immunohistochemistry) PMID:8030757
- Ccn2 (cellular communication network factor 2): (TS22, immunohistochemistry) PMID:18481203
- Bmp6 (bone morphogenetic protein 6): (TS27, immunohistochemistry) PMID:8421061

Further genes annotated to more specific terms (6):
- Hoxb5 (homeobox B5)
- Lpl (lipoprotein lipase)
- Apoc2 (apolipoprotein C2)
- Runx1 (runt related transcription factor 1)
- Fbn2 (fibrillin 2)
- Limk2 (LIM domain kinase 2)

Identifier: EMAPA:32693
Parent terms: is a lung epithelium; part of bronchiole
Child terms with annotated genes: respiratory bronchiole epithelium (8); terminal bronchiole epithelium (10)
